regulation of double-strand break repair via nonhomologous end joining
Homo sapiens, miEAA, miRPathDB GO Biological process mature

microRNAs (1):
- hsa-miR-5681b
